dclk1
Homo sapiens, Harmonizome dataset GeneRIF Biological Term Annotations

doublecortin-like kinase 1. This gene encodes a member of the protein kinase superfamily and the doublecortin family. The protein encoded by this gene contains two N-terminal doublecortin domains, which bind microtubules and regulate microtubule polymerization, a C-terminal serine/threonine protein kinase domain, which shows substantial homology to Ca2+/calmodulin-dependent protein kinase, and a serine/proline-rich domain in between the doublecortin and the protein kinase domains, which mediates multiple protein-protein interactions. The microtubule-polymerizing activity of the encoded protein is independent of its protein kinase activity. The encoded protein is involved in several different cellular processes, including neuronal migration, retrograde transport, neuronal apoptosis and neurogenesis. This gene is up-regulated by brain-derived neurotrophic factor and associated with memory and general cognitive abilities. Multiple transcript variants generated by two alternative promoter usage and alternative splicing have been reported, but the full-length nature and biological validity of some variants have not been defined. These variants encode different isoforms, which are differentially expressed and have different kinase activities.[provided by RefSeq, Sep 2010] (NCBI Entrez Gene Database, 9201)

Set type: biological term
Association: gene-biological term associations from literature-supported statements describing functions of genes
Measurement: association by literature curation

Genes (4):
- CMIP (c-Maf inducing protein)
- DCLK1 (doublecortin like kinase 1)
- GRM8 (glutamate metabotropic receptor 8)
- PTPRD (protein tyrosine phosphatase receptor type D)
